# HATAIR

Organism: Homo sapiens
Source: LncTarD

Negatively regulated targets (1):
- miR-613: Lung cancer, sponse, cell proliferation;cell invasion;cell metastasis;apoptosis process; PMID 30417217
